# nuclear import signal receptor activity

Organism: Nakaseomyces glabratus CBS 138
Source: Gene Ontology annotations
Aspect: molecular function
Evidence codes: IEA electronic annotation

Combining with a nuclear import signal (NIS) on a cargo to be transported, to mediate transport of the cargo through the nuclear pore, from the cytoplasm to the nuclear lumen. The cargo can be either a RNA or a protein.

Genes annotated directly (1):
- CAGL0F01111g: enables, IEA

Identifier: GO:0061608
Parent terms: is a nucleocytoplasmic carrier activity
